Disease: metastatic intraocular melanoma
Species: Homo sapiens
Database: DisGeNET, all sources
UMLS: C4725091
Class: Neoplastic Process

Score below 0.1, mostly text-mined (53):
MAP2K7 GNAQ HDAC9 CD274 PARP1 AKT1 ASAH1 BRAF CCR7 COL11A2 CREB1 CTLA4 EPHB2 GNA11 HGF HIF1A HSP90AA1 IFNA1 IFNA13 IFNG IDO1 KIT MC1R MYC PDCD1
PIK3CA PIK3CB PIK3CD PIK3CG PRKCA PRKCB MAPK1 MAP2K1 S100A2 SOX3 SPP1 TYR VIM WEE1 CXCR4 MBD4 CD163 NES SF3B1 PRAME SETD2 PHPT1 SPANXA1 SPANXD SPANXC
PRRT2 MIR155 SPANXA2
